CRIM1 (Homo sapiens): relations recorded in MSigDB transcription factor motif sets

CRIM1 has its expression controlled by ATF2; CEBPA; CEBPB; FOXD3; FOXF2; FOXI1; FOXJ1; FOXJ2; FOXM1; FOXO4; GFI1; HLF; KAT2B; LEF1; NFIL3; PAX4; POU1F1; SMAD1; TCF3; TEF.